GO term: canonical glycolysis
Species: Mus musculus
Database: Gene Ontology annotations
Description: The glycolytic process that begins with the conversion of glucose to glucose-6-phosphate by glucokinase activity. Glycolytic processes are the chemical reactions and pathways resulting in the breakdown of a carbohydrate into pyruvate, with the concomitant production of a small amount of ATP.
Identifier: GO:0061621
Parent terms: is a glucose catabolic process; is a glycolytic process through glucose-6-phosphate
Aspect: biological process
Evidence codes: IBA biological aspect of ancestor; IC inferred by curator; IDA direct assay; IEA electronic annotation; IGI genetic interaction; IMP mutant phenotype; ISO sequence orthology; ISS sequence or structural similarity; TAS traceable author statement

Genes annotated directly (23):
- Aldoa (aldolase A, fructose-bisphosphate): involved in, IDA PMID:28049690; ISO
- Bcl2l13 (BCL2 like 13): acts upstream of or within, IMP PMID:31266807
- Eno1 (enolase 1, alpha non-neuron): involved in, ISS; ISO
- Eno2 (enolase 2, gamma neuronal): involved in, ISO; IEA
- Eno3 (enolase 3, beta muscle): involved in, IGI with Kdm1a PMID:27760309
- Foxk1 (forkhead box K1): acts upstream of, ISO
- Foxk2 (forkhead box K2): acts upstream of, IDA PMID:30700909
- Gapdh (glyceraldehyde-3-phosphate dehydrogenase): involved in, IMP PMID:10777777; IDA PMID:12581789; IMP PMID:28918937; ISO
- Gapdhrt (glyceraldehyde-3-phosphate dehydrogenase, retrotransposed): involved in, ISO
- Gapdhrt2 (glyceraldehyde-3-phosphate dehydrogenase, retrotransposed 2): involved in, ISO
- Gpi1 (glucose-6-phosphate isomerase 1): involved in, TAS PMID:27103217; IDA PMID:8417789
- Gpr87 (G protein-coupled receptor 87): acts upstream of or within, ISO
- Hk1 (hexokinase 1): involved in, IDA PMID:4275392 | acts upstream of or within, IC (occurs in sperm) PMID:18509164
- Hk2 (hexokinase 2): involved in, ISO
- Pfkl (phosphofructokinase, liver, B-type): involved in, IBA
- Pfkm (phosphofructokinase, muscle): acts upstream of or within, IMP (occurs in skeletal muscle tissue) PMID:19696889 | involved in, IGI with Kdm1a PMID:27760309; IDA PMID:28049690; IDA PMID:4275392; IBA
- Pfkp (phosphofructokinase, platelet): involved in, IBA
- Pgam1 (phosphoglycerate mutase 1): involved in, IBA; IEA
- Pgam2 (phosphoglycerate mutase 2): involved in, IDA PMID:23951293; IBA
- Pgk1 (phosphoglycerate kinase 1): involved in, IGI with Lncenc1 PMID:30174313
- Pkm (pyruvate kinase, muscle): involved in, IDA PMID:28630053
- Tpi1 (triosephosphate isomerase 1): involved in, IGI with Lncenc1 PMID:30174313
- Yap1 (yes-associated protein 1): acts upstream of or within, ISO
